Pathway: Propiomazine H1-Antihistamine Action
Species: Homo sapiens
Database: PathWhiz, Enrichment Map gene sets
Identifier: PW063580

Genes (8):
GNAQ, GNG2, ITPR1, HRH1, PLCB1, GNB1, NFKB1, PRKCB
